# L-alanine transport

Organism: Xenopus tropicalis
Source: Gene Ontology annotations
Aspect: biological process
Evidence codes: IBA biological aspect of ancestor

The directed movement of L-alanine, the L-enantiomer of 2-aminopropanoic acid, into, out of or within a cell, or between cells, by means of some agent such as a transporter or pore.

Genes annotated directly (2):
- slc36a4 (solute carrier family 36 (proton/amino acid symporter), member 4): involved in, IBA
- slc36a1 (solute carrier family 36 (proton/amino acid symporter), member 1): involved in, IBA

Further genes annotated to more specific terms (1):
slc3a2

Identifier: GO:0015808
Parent terms: is a L-amino acid transport; is a alanine transport
Child terms with annotated genes: L-alanine transmembrane transport (1)
